EGF-domain serine xylosyltransferase activity
Rattus norvegicus, Gene Ontology annotations

Catalyses the reaction: UDP-alpha-D-xylose + [protein with EGF-like domain]-L-serine = UDP + [protein with EGF-like domain]-3-O-(beta-D-xylosyl)-L-serine.

Identifier: GO:0140562
Parent terms: is a UDP-xylosyltransferase activity
Aspect: molecular function
Evidence codes: IEA electronic annotation; ISO sequence orthology; ISS sequence or structural similarity

Genes annotated directly (3):
- Poglut1 (protein O-glucosyltransferase 1): enables, IEA; ISS; ISO
- Poglut2 (protein O-glucosyltransferase 2): enables, ISO
- Poglut3 (protein O-glucosyltransferase 3): enables, ISS; IEA; ISO
